Relations of Homo sapiens BEX1 in curated interaction databases, through Pathway Commons

BEX1 interacts with ACAD11 (BioGRID) [PMID 33961781]; AKT1 (BioGRID) [PMID 16498402]; ARGLU1 (BioGRID) [PMID 33961781]; ASCC3 (BioGRID) [PMID 33961781]; BAG4 (IntAct/BioGRID) [PMID 25640309]; BCAR3 (IntAct/BioGRID) [PMID 25640309]; CASP8 (IntAct/BioGRID) [PMID 25640309]; CDC42BPB (BioGRID) [PMID 33961781]; CDH1 (IntAct) [PMID 25640309]; CHEK2 (IntAct/BioGRID) [PMID 25640309]; CNOT2 (IntAct/BioGRID) [PMID 32296183]; CTAG1A (IntAct/BioGRID) [PMID 32296183]; CTAG1B (IntAct/BioGRID) [PMID 32296183]; CTR9 (BioGRID) [PMID 33961781]; CYSRT1 (IntAct/BioGRID) [PMID 32296183]; DCAF13 (BioGRID) [PMID 33961781]; FBXW7 (IntAct/BioGRID) [PMID 25640309]; FGFR2 (IntAct/BioGRID) [PMID 25640309]; FZR1 (BioGRID) [PMID 25640309]; GSK3B (IntAct/BioGRID) [PMID 16498402, 21900206]; GTPBP4 (BioGRID) [PMID 33961781]; H2AX (BioGRID) [PMID 33961781]; KLHL20 (BioGRID) [PMID 32296183]; KRT31 (IntAct/BioGRID) [PMID 32296183]; KRT34 (IntAct/BioGRID) [PMID 32296183].
BEX1 interacts with MAGEA2 (IntAct/BioGRID) [PMID 32296183]; MAGEA2B (IntAct/BioGRID) [PMID 32296183]; MDFI (IntAct/BioGRID) [PMID 25416956, 32296183]; MEOX2 (BioGRID) [PMID 32296183]; NGFR (BioGRID/HPRD) [PMID 16498402]; NUMB (BioGRID) [PMID 33961781]; OMP (BioGRID/HPRD) [PMID 12054873]; OTP (IntAct/BioGRID) [PMID 32296183]; PAX2 (IntAct/BioGRID) [PMID 25640309]; PICK1 (IntAct/BioGRID) [PMID 32296183]; PIK3CA (IntAct/BioGRID) [PMID 25640309]; PREPL (BioGRID) [PMID 33961781]; PRMT6 (BioGRID) [PMID 33961781]; PRRC2A (BioGRID) [PMID 33961781]; PTEN (IntAct/BioGRID) [PMID 25640309]; PTPN11 (IntAct/BioGRID) [PMID 27229929]; RBMXL1 (BioGRID) [PMID 33961781]; S100P (BioGRID) [PMID 33961781]; SMAD4 (IntAct/BioGRID) [PMID 25640309]; SMYD2 (BioGRID) [PMID 33961781]; TENM1 (BioGRID) [PMID 25648896]; TEX11 (IntAct/BioGRID) [PMID 25416956]; TJP2 (BioGRID) [PMID 33961781]; TNIK (BioGRID) [PMID 33961781]; TUT1 (BioGRID) [PMID 33961781].
BEX1 interacts with UHMK1 (BioGRID) [PMID 33961781].